Krueppel-associated box domain binding
Gallus gallus, Gene Ontology annotations

Binding to a Krueppel-associated box (KRAB) domain of a protein. The approximately 75 amino acid KRAB domain is enriched in charged amino acids, and is found in the N-terminal regions of many zinc finger-containing transcription factors.

Identifier: GO:0035851
Synonyms: KRAB domain binding; Krueppel-associated box binding
Parent terms: is a protein domain specific binding
Aspect: molecular function
Evidence codes: IEA electronic annotation

Genes annotated directly (2):
- HDAC1 (histone deacetylase 1): enables, IEA
- TRIM28 (tripartite motif containing 28): enables, IEA
